# PMC10359400-41598 2023 38762 MOESM1 ESM.xlsx-downregulated HPMEC-List Of Top 20 Genes Down-Regulated By high-NMN In Poly I C -Induced HPMEC

Organism: Homo sapiens
Source: Enrichr library Rummagene signatures
Set type: gene sets mined from supplementary tables of open-access papers
Resource: https://rummagene.com/

Labelled down (19):
AMIGO2, CCNB2, FEN1, FOXD1, H2AX, LMNB1, MCM4, MCM5, MLH1, MXRA8, ORC1, PCOLCE, RCAN1, SHCBP1, SKA3, STMN1, TNC, TRIP13, ZWINT

Study: PMC10359400
